Organism: Homo sapiens
Source: Harmonizome
Gene-disease associations curated from genetic association studies

anxiety-related temperament and behavior problems: SLC6A4
  disease cluster belonging to disease group psych (Genetic Association Database)
coronary artery disease; kidney neoplasms: ALOX15
  disease cluster belonging to disease group cancer (Genetic Association Database)
free protein s (type iia) deficiency: PROS1
  disease cluster belonging to disease group other (Genetic Association Database)
lupus erythematosus, systemic; sjogren's syndrome; systemic lupus erythematosus: GSTM1, GSTT1, IRF5, TGFB1
  disease cluster belonging to disease group immune (Genetic Association Database)
lower lipoprotein lipase activity: PPARG
  disease cluster belonging to disease group other (Genetic Association Database)
carcinoma, hepatocellular; liver carcinoma; recurrence: HDAC1, HDAC2, HDAC3
  disease cluster belonging to disease group cancer (Genetic Association Database)
autoimmune diseases; iga deficiency: CLEC16A, HLA-DRB1, IFIH1
  disease cluster belonging to disease group immune (Genetic Association Database)
bladder cancer.: CCND1
  An urinary system cancer that results_in malignant growth located_in the urinary bladder. (Human Disease Ontology, DOID_11054)
heart failure, systolic: ACE, AGT, MMP2, NPPB
familial mediterranean fever; henoch-schoenlein purpura; purpura, schoenlein-henoch: MEFV
  disease cluster belonging to disease group immune (Genetic Association Database)
choline deficiency: MTHFR
hearing loss, sensorineural; hemoglobin sc disease; sensorineural hearing loss: HBB
  disease cluster belonging to disease group unknown (Genetic Association Database)
alzheimer's disease; chronic obstructive pulmonary disease/copd: APOE, GC, SERPINA1, TF
  disease cluster belonging to disease group neurological (Genetic Association Database)
parkinson's disease (familial): DGKQ, GAK
  disease cluster belonging to disease group neurological (Genetic Association Database)
spinal muscular atrophy: LIX1, SMN1, SMN2
  A motor neuron disease that is a degenerative neuromuscular disease characterized by motor neuron degeration. (Human Disease Ontology, DOID_12377)
normal tension glaucoma: GPDS1, OPA1, TLR2
coronary artery disease; death, sudden, cardiac; tachycardia, ventricular; ventricular fibrillation: ADRB1, ADRB2
  disease cluster belonging to disease group cardiovascular (Genetic Association Database)
biliary tract cancer; gallstones: PTGS2
  disease cluster belonging to disease group cancer (Genetic Association Database)
nephrotic syndrome; proteinuria: ACE, NR3C1
  disease cluster belonging to disease group renal (Genetic Association Database)
delirium tremens, alcohol withdrawal-induced: GRIK3
  disease cluster belonging to disease group unknown (Genetic Association Database)
nonsyndromic cleft lip: BMP4, FGF10, FGF18, FGFR1, MSX1
  disease cluster belonging to disease group developmental (Genetic Association Database)
osteoporosis; cirrhosis, primary biliary: IGF1
  disease cluster belonging to disease group metabolic (Genetic Association Database)
degenerative arthropathy ; facial pain; osteoarthritis; temporomandibular joint disorders: ESR1
  disease cluster belonging to disease group metabolic (Genetic Association Database)
carcinoma, renal cell; kidney neoplasms; renal cell carcinoma; von hippel-lindau disease; von hippel-lindau syndrome: BHLHA15
  disease cluster belonging to disease group cancer (Genetic Association Database)
anthropometric and metabolic traits, relative to cardiovascular risk: AGTR1
  disease cluster belonging to disease group metabolic (Genetic Association Database)
antiphospholipid syndrome; cardiovascular diseases; lupus erythematosus, systemic: NOS3
  disease cluster belonging to disease group immune (Genetic Association Database)
diabetes mellitus; metabolic syndrome x: UCP2
  disease cluster belonging to disease group metabolic (Genetic Association Database)
type 2 diabetic: GCK
  disease cluster belonging to disease group metabolic (Genetic Association Database)
smoking behavior; personality traits: SLC6A4
  disease cluster belonging to disease group chemdependency (Genetic Association Database)
growth hormone-deficiency: GHR
  Insufficient production of growth hormone, which is produced by the anterior pituitary gland. Growth hormone is a major participant in control of growth and metabolism. (Human Phenotype Ontology, HP_0000824)

Collection: GAD Gene-Disease Associations
